Organism: Homo sapiens
Source: Enrichr library Elsevier Pathway Collection
Set type: genes taking part in a curated pathway
Resource: http://www.transgene.ru/disease-pathways/

Genes (49):
MAP2K3, CACNA1C, TTN, TNNT2, ACTC1, ADRB1, TGFBR2, MAP2K6, GNAS, MAP3K5, SLC8A1, LAMA4, ACTG1, MAPK14, TMPO, DMD, SGCA, MYBPC3, MYH6, VCL, TGFBR1, ACTN2, EMD, RYR2, MYL3,
MYL2, SMAD2, TNNI3, LMNA, TMEM43, SMAD4, DAXX, ANKRD1, TGFB3, ATP2A2, CSRP3, SGCB, MAP2K4, TPM1, DAG1, TCAP, SGCG, CMD1F, TNNC1, LAMA2, SCN5A, SGCD, SMAD3, MYH7

Set: Cardiomyocyte Dysfunction
